# Charcot-Marie-Tooth disease type 6

Organism: Drosophila melanogaster
Source: Alliance of Genome Resources disease annotations
Evidence codes: IEA electronic annotation

A Charcot-Marie-Tooth disease that is characterized by early-onset optic atrophy resulting in progressive visual loss and peripheral axonal sensorimotor neuropathy with highly variable age at onset and severity.

Associated genes (5):
- Slc25A46b (Solute carrier family 25 member 46b): implicated, CEA (P{KK106656}unspecified) PMID:31614134 | implicated via orthology, IEA based on SLC25A46 (Hsa), Slc25a46 (Mmu)
- Marf (Mitochondrial assembly regulatory factor): implicated via orthology, IEA based on MFN2 (Hsa)
- Slc25A46a (Solute carrier family 25 member 46a): implicated, CEA (P{UAS-Slc25A46a.RNAi.217-383}unspecified) PMID:32140609; CEA (P{UAS-Slc25A46a.RNAi.17-183}unspecified) PMID:32140609 | implicated via orthology, IEA based on SLC25A46 (Hsa), Slc25a46 (Mmu)
- fzo (fuzzy onions): implicated via orthology, IEA based on MFN2 (Hsa)
- Pdxk (Pyridoxal kinase): implicated via orthology, IEA based on PDXK (Hsa)

Identifier: DOID:0080068
Synonyms: Charcot-Marie-Tooth disease 6; CMT6; hereditary motor and sensory neuropathy type 6; hereditary motor and sensory neuropathy, type VI; hereditary motor and sensory neuropathy VI; HEREDITARY MOTOR AND SENSORY NEUROPATHY WITH OPTIC ATROPHY
Parent terms: is a Charcot-Marie-Tooth disease
